# NONHSAG006652

Organism: Homo sapiens
Source: miEAA, NPInter mature

microRNAs (7):
- hsa-miR-20b-3p
- hsa-miR-106b-3p
- hsa-miR-488-3p
- hsa-miR-106a-3p
- hsa-miR-93-3p
- hsa-miR-519d-3p
- hsa-miR-526b-3p
